PMC2605487__F2
Homo sapiens, Harmonizome dataset PFOCR Pathway Figure Associations 2023

Signalling pathways involved in the induction of astrocyte specification/differentiation (Pathway Figure Optical Character Recognition, )

Study: PMC2605487
Link: https://pfocr.wikipathways.org/figures/PMC2605487__F2.html
Set type: pathway

Genes (8):
- LIFR (LIF receptor subunit alpha)
- STAT3 (signal transducer and activator of transcription 3)
- CNTF (ciliary neurotrophic factor)
- SMAD1 (SMAD family member 1)
- SMAD4 (SMAD family member 4)
- GFAP (glial fibrillary acidic protein)
- TYR (tyrosinase)
- LIF (LIF interleukin 6 family cytokine)
